Organism: Homo sapiens
Source: Enrichr library SubCell BarCode
Set type: proteins located in a subcellular compartment
Resource: http://www.subcellbarcode.org/

Genes (172):
TPM3, GON7, HSP90AA1, DPH7, DNAJB1, PTGES3, SETD7, HNMT, GRB2, MVD, MAP4, HSPH1, MAPK12, CDC37, PPP1R14B, PFDN2, PNPO, SSNA1, TXLNA, DDAH1, VBP1, CASP7, CRTC2, FLNB, EIF5A,
FBLIM1, MAP1B, TPM1, CORO1A, DAP, DOHH, FDPS, MYG1, ACAT2, PYROXD1, PARK7, MRI1, CCDC25, WASH4P, HSPA14, UBE3A, SRA1, ACSS2, GLRX3, TXLNG, DNAL1, PUDP, CUEDC2, GBP2, CORO1B,
EEF1B2, MAT2A, PDAP1, ABRAXAS2, PBDC1, UBE2G1, SH3D19, UBFD1, TSNAX, VHL, LRRC47, RAD23B, C1orf122, SBDS, UBA1, ADAP1, NACA, TRIM44, PPM1A, PDXK, ZNF428, RAD23A, TTC9C, ZFAND2B, CAST,
DCAF16, TRIM65, DTD1, NAA10, UBE2L3, FLNA, PFAS, QDPR, ASPSCR1, BLVRB, GLOD4, PFDN1, BDH2, PGM2, TKFC, EIF4H, DNAJC2, FKBP3, USP5, NME1, NAE1, ENY2, FN3K, COPS9, ARPP19,
HINT1, TBCB, SGTA, CUTA, GBE1, NSFL1C, CSRP2, HSPA4L, MEMO1, AKR1C2, CLNS1A, RNF114, CCDC6, UBL7, UGDH, NTAN1, PSMG3, S100A13, UCHL3, OGFR, ANXA1, TACC2, CNOT4, CHMP1A, TJAP1,
TPM4, MGMT, NTAQ1, MB, RCHY1, NAPRT, GIPC3, FKBP4, CCDC186, DFFA, SAT2, VCPKMT, MAT2B, GALK1, WWTR1, ATE1, HSPA4, CHMP1B, NAMPT, GLO1, EIF5, NCOA7, PIN1, PSMG4, UBE2A,
UROD, NANS, CIAPIN1, IAH1, MKRN2OS, TAGLN, PAPSS2, PAFAH1B2, GPCPD1, EGLN1, PDLIM1, GRIPAP1, PPME1, EIF4B, UBAP2, CHMP3, STAMBP, ADSS1, BTF3, YAP1, GFUS, BTF3L4

Gene set: MCF7 Cytosol C5 30609389
